Organism: Homo sapiens
Source: miEAA, miRTarBase mature

microRNAs (6):
hsa-miR-4715-3p, hsa-miR-642b-3p, hsa-miR-3919, hsa-miR-3166, hsa-miR-376a-3p, hsa-miR-642a-3p

microRNA set: LRRC6
